GO term: protein-RNA adaptor activity
Species: Rattus norvegicus
Database: Gene Ontology annotations
Description: The binding activity of a protein that brings together another protein and an RNA, permitting those molecules to function in a coordinated way.
Identifier: GO:0140517
Parent terms: is a protein-macromolecule adaptor activity
Child terms with annotated genes: C5-methylcytidine-containing RNA reader activity (4); internal N(7)-methylguanine-containing RNA reader activity (1); protein-RNA sequence-specific adaptor activity (7); N6-methyladenosine-containing RNA reader activity (14)
Aspect: molecular function
Evidence codes: IBA biological aspect of ancestor; IEA electronic annotation; ISO sequence orthology

Genes annotated directly (7):
- Mterf4 (mitochondrial transcription termination factor 4): enables, IEA; ISO
- Dgcr8 (DGCR8 microprocessor complex subunit): enables, IEA; ISO
- Lin28a (lin-28 RNA binding posttranscriptional regulator A): enables, ISO
- Zfp598 (zinc finger protein 598): enables, ISO
- Sh3bgrl (SH3 domain binding glutamate rich protein like): enables, IBA; ISO
- Smarca5 (SNF2 related chromatin remodeling ATPase 5): enables, IEA; ISO
- Tial1 (Tia1 cytotoxic granule-associated RNA binding protein-like 1): enables, ISO

Genes annotated directly: enables, IBA (6):
Fyttd1, Csde1, Elavl3, Elavl1, Elavl2, Elavl4

Further genes annotated to more specific terms (25):
- Alyref (Aly/REF export factor)
- C1qbp (complement C1q binding protein)
- Fmr1 (fragile X messenger ribonucleoprotein 1)
- Hnrnpa2b1 (heterogeneous nuclear ribonucleoprotein A2/B1)
- Hnrnpc (heterogeneous nuclear ribonucleoprotein C)
- Igf2bp1 (insulin-like growth factor 2 mRNA binding protein 1)
- Igf2bp2 (insulin-like growth factor 2 mRNA binding protein 2)
- Igf2bp3 (insulin-like growth factor 2 mRNA binding protein 3)
- Prrc2a (proline-rich coiled-coil 2A)
- Prrc2b (proline-rich coiled-coil 2B)
- Qki (QKI, KH domain containing RNA binding)
- Rbm33 (RNA binding motif protein 33)
- Rc3h1 (ring finger and CCCH-type domains 1)
- Rc3h2 (ring finger and CCCH-type domains 2)
- Srsf3 (serine and arginine rich splicing factor 3)
- Ybx1 (Y box binding protein 1)
- Ythdc1 (YTH N6-methyladenosine RNA binding protein C1)
- Ythdc2 (YTH N6-methyladenosine RNA binding protein C2)
- Ythdf1 (YTH N6-methyladenosine RNA binding protein F1)
- Ythdf2 (YTH N6-methyladenosine RNA binding protein F2)
- Ythdf3 (YTH N6-methyladenosine RNA binding protein F3)
- Zfp36 (zinc finger protein 36)
- Zfp36l1 (zinc finger protein 36, C3H type-like 1)
- Zfp36l2 (zinc finger protein 36, C3H type-like 2)
- Zfp36l3 (zinc finger protein 36, C3H type-like 3)
